cytoplasmic vesicle
Homo sapiens, Gene Ontology annotations

A vesicle found in the cytoplasm of a cell.

Identifier: GO:0031410
Parent terms: is a intracellular vesicle; part of cytoplasm
Child terms with annotated genes: GARP complex (5); endosome (1140); Golgi-associated vesicle (96); transport vesicle (482); coated vesicle (321); endocytic vesicle (358); cytoplasmic vesicle membrane (1316); chitosome (24); pigment granule (112); cytoplasmic vesicle lumen (330); sperm cytoplasmic droplet (3); mitochondrion-derived vesicle (3); secretory vesicle (1124); endosomal intralumenal vesicle (9); granular vesicle (2)
Aspect: cellular component
Further genes annotated only to more specific terms: 2254
Evidence codes: EXP inferred from experiment; IBA biological aspect of ancestor; IDA direct assay; IEA electronic annotation; IGI genetic interaction; ISS sequence or structural similarity; NAS non-traceable author statement; TAS traceable author statement

Genes annotated directly (170):
- ABCA4: located in, IDA PMID:29847635; IDA PMID:33375396; IEA
- ADD2 (adducin 2): located in, IDA PMID:18347014
- ADGRF5: located in, IDA PMID:23684610
- AGFG1: is active in, IBA | located in, EXP PMID:10613896; IEA
- ANKRD9: located in, IDA PMID:31337707; IEA
- AOAH: located in, EXP PMID:8089145; IEA
- APOA1: located in, IDA PMID:14703508
- APP (amyloid beta precursor protein): located in, EXP PMID:20580937; EXP PMID:25122912; IEA
- APPL1: located in, IDA PMID:18034774
- APPL2: located in, IDA PMID:18034774
- ARHGDIB (Rho GDP dissociation inhibitor beta): located in, TAS PMID:9113980
- ARHGDIG: located in, TAS PMID:9113980
- ARHGEF2: located in, EXP PMID:21887730; IEA
- ARRB1: is active in, IBA | located in, IDA PMID:15611106; IEA
- ARRB2: located in, IDA PMID:12958365; IDA PMID:15611106; IEA
- ARRDC1: located in, IDA PMID:23236378
- ARRDC2: located in, IDA PMID:23236378
- ARRDC4: located in, EXP PMID:23236378; IEA
- ATM: located in, EXP PMID:9050866; EXP PMID:9150358; IEA
- ATP7B: colocalizes with, IDA PMID:16472602
- AZIN2: located in, IDA PMID:19832840; IDA PMID:20188728; IEA
- BICD1: located in, IDA PMID:12447383; IDA PMID:20089649
- C17orf75: located in, IDA PMID:29426865; IEA
- C5AR1: located in, EXP PMID:12464600; IEA
- CALY: located in, IDA PMID:14534309; IDA PMID:16595675
- CAV1: is active in, IBA | located in, IDA (part of glioblast) PMID:19931615; IDA PMID:22792322
- CAV2: is active in, IBA | located in, IDA PMID:22792322
- CBY2: located in, IEA; ISS PMID:12204287
- CCDC198: located in, ISS; IEA | part of, ISS; IEA
- CCDC88A: located in, EXP PMID:15749703; IDA PMID:15882442; EXP PMID:16139227; IEA
- CEP290: located in, NAS PMID:24051377; IEA
- CHMP3: located in, IDA PMID:16740483
- CLCN3 (Cl-/H+ antiporter 3): located in, IDA PMID:11274166
- CMTM3: part of, IDA PMID:28428220
- COMMD1 (copper metabolism domain containing 1): located in, EXP PMID:18940794; IEA
- COMMD9: located in, EXP PMID:21778237; IEA
- CST7: located in, IDA PMID:12423348; IDA PMID:15212960; IEA
- CTSZ: located in, IDA (part of perinuclear region of cytoplasm; part of macrophage) PMID:19433310
- CXCR4: located in, IDA PMID:10521508; IDA PMID:19106094
- CXXC4: located in, IDA PMID:11113207
- DGKD: located in, IDA PMID:12200442
- DMTN: located in, IDA PMID:18347014
- DSC2: located in, IDA (part of cardiac muscle cell) PMID:21062920
- DST: located in, IDA PMID:14581450
- DVL1: located in, IDA PMID:11113207; ISS; IEA
- DVL2: located in, IDA PMID:23209302; ISS; IEA
- EBP: located in, EXP PMID:10406945; IEA
- ECPAS: located in, IDA PMID:15496406; EXP PMID:20682791; IEA
- ELAVL1: is active in, IEA
- EMP2: colocalizes with, ISS; IEA
- FAM91A1: is active in, IBA | located in, IDA PMID:29426865; IEA
- FES: colocalizes with, IDA PMID:11339827 | located in, IEA
- FLOT1: is active in, IBA | located in, IDA (part of enterocyte) PMID:23983584
- FLOT2: is active in, IBA | located in, IDA (part of enterocyte) PMID:23983584; IDA (part of muscle cell) PMID:25105415; IEA
- FNBP1L: is active in, IBA | located in, IDA PMID:20730103; IEA
- FOLR1 (folate receptor alpha): located in, EXP PMID:8567728; IEA
- GBP1: is active in, IDA PMID:29144452; IBA
- GBP2: is active in, IBA | located in, ISS
- GBP6: is active in, IBA | located in, ISS; IEA
- GBP7: is active in, IBA | located in, ISS
- GCH1: located in, IDA PMID:3318829
- GIPC1: located in, IDA PMID:12857860
- GRIP1: located in, EXP PMID:10197531; IEA
- GRM4: located in, IDA PMID:15102938
- HAS2: part of, IEA
- HFE: located in, IDA PMID:12704209; IDA PMID:15880641
- HPS1: located in, IDA PMID:11836498
- HYAL1: is active in, IBA | located in, IDA (part of bronchial epithelial cell) PMID:18390475
- HYAL2: is active in, IBA | located in, IDA PMID:16600643; IDA (part of bronchial epithelial cell) PMID:18390475
- HYAL3: located in, IDA (part of bronchial epithelial cell) PMID:18390475; ISS; IEA
- IER3IP1: located in, IDA PMID:40991444
- IFT74: located in, EXP PMID:11683410; IEA
- IST1: located in, EXP PMID:19129479; EXP PMID:19129480; IEA
- ITCH: located in, IDA PMID:22009753; IEA
- ITGB1: colocalizes with, IEA
- JMY (junction mediating and regulatory protein, p53 cofactor): located in, IDA PMID:30420355; IEA
- KCNA1: located in, EXP PMID:23774215; IEA
- KIAA0319L: is active in, IBA | located in, IDA PMID:20697954
- KIF1B: is active in, IBA | located in, ISS
- KLC1: located in, EXP PMID:21385839; IEA
- LAPTM5: located in, IDA PMID:22009753
- LGALS8: located in, EXP PMID:22246324; IEA
- LRP6: located in, IDA PMID:16890161; IDA (existence overlaps Wnt signaling pathway) PMID:20093472
- LRRK2: located in, EXP PMID:16321986; EXP PMID:16352719; EXP PMID:26014385; ISS; 1 more
- MALL: located in, IDA PMID:11294831
- MAN1A1: located in, IDA (part of endoplasmic reticulum quality control compartment) PMID:27108681
- MAN1B1: located in, IDA (part of endoplasmic reticulum quality control compartment; existence overlaps response to endoplasmic reticulum stress) PMID:25411339
- MAP1LC3B: located in, IDA PMID:30420355; IEA
- MARCHF2: located in, IDA PMID:14722266
- MARVELD2: is active in, IBA | located in, IDA PMID:20164257
- MARVELD3 (MARVEL domain containing 3): located in, IDA PMID:20164257
- MLC1: is active in, IBA | located in, IDA (part of neuron) PMID:15892299; IDA (part of glioblast) PMID:19931615; IEA
- MME: located in, IDA (part of neuron) PMID:15100223
- MMP14: located in, IDA (part of epithelial cell; adjacent to focal adhesion) PMID:24859005
- MPEG1 (macrophage expressed 1): located in, IDA PMID:26402460
- MYO1D: located in, ISS (part of intestinal villus)
- MYO6: located in, IDA PMID:16507995
- MYOC: located in, IDA PMID:11431441; IEA
- MYOF (myoferlin): located in, IDA PMID:11959863
- NKD2: located in, IDA PMID:15064403; EXP PMID:17553928; IEA
- NOSTRIN: located in, EXP PMID:12446846; IEA
- NRBF2: located in, EXP PMID:25086043; IEA
- NRP1: located in, TAS PMID:21245381
- OCLN: is active in, IBA | located in, IDA PMID:20164257
- PALM: located in, TAS PMID:9813098
- PDCD6: located in, IDA PMID:21122810
- PDE6D: located in, IDA PMID:9712853
- PDPN: located in, IDA PMID:17046996
- PGAP3: located in, IDA PMID:12460457
- PHLDA1: located in, EXP PMID:12738777; IEA
- PI4K2A: located in, EXP PMID:16443754; ISS; IEA
- PRDX5: located in, IDA PMID:10095767
- PROM2 (prominin 2): located in, ISS PMID:12514187
- PSMC5: located in, IDA PMID:15885686
- RAB11A: located in, IDA PMID:22613965
- RAB11B: located in, EXP PMID:26032412; IEA
- RAB11FIP1: located in, EXP PMID:26032412; IEA
- RAB11FIP4 (RAB11 family interacting protein 4): located in, EXP PMID:15601896; IEA
- RAB13: located in, IDA PMID:8294494
- RAB14: located in, EXP PMID:26032412; IEA
- RAB22A: located in, EXP PMID:21419809; IEA
- RAB25: located in, IDA PMID:17925226; IDA PMID:22613965; IEA
- RAB5A: located in, EXP PMID:10818110; IEA
- RAB6A: located in, IDA PMID:12447383
- RAB6B: located in, EXP PMID:17707369; IEA
- RIN3: located in, EXP PMID:12972505; EXP PMID:18486601; IDA PMID:21586568; IEA
- RNASE6: located in, IDA (part of macrophage) PMID:25075772
- RP2: located in, IGI with ARL3 PMID:20106869
- RUSC1: is active in, IBA | located in, ISS; IEA
- RUSC2 (RUN and SH3 domain containing 2): is active in, IBA | located in, IDA PMID:15796781
- SCN8A: located in, EXP PMID:19136557; IEA
- SERPINB3: located in, IDA (part of hepatocyte) PMID:21383048
- SIGMAR1: located in, EXP PMID:10406945; IEA
- SLC11A2: located in, IDA PMID:15880641
- SLC1A3: located in, ISS (part of capillary endothelial cell; part of vasculature of brain; part of perinuclear region of cytoplasm)
- SLC30A7: is active in, IBA | located in, ISS; IEA
- SLC30A9: located in, IDA PMID:28334855
- SLC39A2: located in, IDA PMID:14612438
- SLC39A4: located in, IDA PMID:14612438
- SNX17: located in, IDA PMID:16712798
- SNX18: is active in, IBA | located in, IDA PMID:22718350; IEA
- SNX33: is active in, IBA | located in, IDA PMID:22718350; IEA
- SNX6: located in, EXP PMID:20354142; IEA
- SNX9: is active in, IBA | located in, IDA PMID:15703209; IDA PMID:22718350; IEA
- SOD1: located in, IDA PMID:17077646
- SORT1: located in, IDA PMID:9756851
- SPAST: located in, IDA PMID:21545838
- SPG11: located in, IDA PMID:21545838
- SPRED1: colocalizes with, IDA PMID:18216281
- STARD4: part of, IDA PMID:21767660
- TAOK2: located in, IDA PMID:10660600
- TBC1D2: located in, IDA PMID:20116244; IEA
- TBC1D23: located in, IDA PMID:29426865; IEA
- TBC1D7 (TBC1 domain family member 7): located in, IDA PMID:17658474; IEA
- TEPSIN: located in, EXP PMID:22472443; IEA
- TESK1: colocalizes with, IEA; ISS PMID:18216281
- TF: located in, IDA PMID:12857860
- TFR2: located in, IDA PMID:12704209
- TFRC: located in, IDA PMID:15229288
- TGFA: located in, IDA PMID:15064403
- TH: located in, IDA PMID:12457228
- TM2D3: located in, IDA PMID:38016980; IEA
- TMEM198 (transmembrane protein 198): is active in, IBA | located in, IDA PMID:21536646; IEA
- TRAF3IP2: is active in, IEA
- TRAF7: located in, EXP PMID:14743216; IEA
- USP14: located in, IDA PMID:19106094
- USP6NL: is active in, IBA | located in, IDA PMID:17684057; IEA
- VGF: located in, IDA PMID:17440014
- WDR11: located in, IDA PMID:29426865; IEA
- WLS: located in, IDA PMID:16678095; IDA PMID:24768165; IEA

Genes annotated directly: is active in, IBA (27):
- SLC30A5 (solute carrier family 30 member 5)
- GBP4 (guanylate binding protein 4)
- GBP3 (guanylate binding protein 3)
- RAC3 (Rac family small GTPase 3)
- RHOG (ras homolog family member G)
- RAC2 (Rac family small GTPase 2)
- DENND4A (DENN domain containing 4A)
- RHOBTB2 (Rho related BTB domain containing 2)
- TRAK1 (trafficking kinesin protein 1)
- AGFG2 (ArfGAP with FG repeats 2)
- DENND4B (DENN domain containing 4B)
- PLD1 (phospholipase D1)
- TMEM123 (transmembrane protein 123)
- ALS2CL (ALS2 C-terminal like)
- STXBP4 (syntaxin binding protein 4)
- RHOBTB1 (Rho related BTB domain containing 1)
- TRAK2 (trafficking kinesin protein 2)
- OCEL1 (occludin/ELL domain containing 1)
- TBC1D21 (TBC1 domain family member 21)
- DENND3 (DENN domain containing 3)
- RNF157 (ring finger protein 157)
- CD164 (CD164 molecule)
- HYAL4 (hyaluronidase 4)
- PLD2 (phospholipase D2)
- DENND4C (DENN domain containing 4C)
- CD164L2 (CD164 molecule like 2)
- KIAA0319 (KIAA0319)

Genes annotated directly: located in, ISS; IEA (37):
OCRL, TTC5, HAX1, ANP32E, BICD2, GABARAP, TRPM7, STOML1, ABCG4, SLC30A8, AP2A2, KCNK1, ANXA13, RAB37, MYO1C, ITSN1, ASTN2, STOM, RAB7A, FCHSD1, HTR2A, RABGAP1L, ARFGEF2, AXIN1, FLRT1,
DNM1, HCRT, ENPEP, TEX101, CIMAP3, MAPK8IP3, TMEM35A, TRPM2, NRSN1, VPS33A, MYO1E, PKD2L1

Genes annotated directly: located in, IEA (118):
- ACSBG1 (acyl-CoA synthetase bubblegum family member 1)
- ADAMTS1 (ADAM metallopeptidase with thrombospondin type 1 motif 1)
- ANKRD27 (ankyrin repeat domain 27)
- ANXA1 (annexin A1)
- AP1B1 (adaptor related protein complex 1 subunit beta 1)
- AP2B1 (adaptor related protein complex 2 subunit beta 1)
- AQP2 (aquaporin 2)
- ARCN1 (archain 1 coat protein complex I subunit delta)
- ARHGAP30 (Rho GTPase activating protein 30)
- ARL14 (ARF like GTPase 14)
- ATP2C2 (ATPase secretory pathway Ca2+ transporting 2)
- ATP7A (ATPase copper transporting alpha)
- BACE1 (beta-secretase 1)
- BDNF (brain derived neurotrophic factor)
- BECN1 (beclin 1)
- BLOC1S6 (biogenesis of lysosomal organelles complex 1 subunit 6)
- BTK (Bruton tyrosine kinase)
- CADPS2 (calcium dependent secretion activator 2)
- CAPG (capping actin protein, gelsolin like)
- CD93 (CD93 molecule)
- CHIC1 (cysteine rich hydrophobic domain 1)
- CHIC2 (cysteine rich hydrophobic domain 2)
- CLN3 (CLN3 lysosomal/endosomal transmembrane protein, battenin)
- CLVS2 (clavesin 2)
- COMMD7 (COMM domain containing 7)
- COPE (coat protein complex I subunit epsilon)
- CORO7 (coronin 7)
- DBH (dopamine beta-hydroxylase)
- DLL1 (delta like canonical Notch ligand 1)
- DNAJC27 (DnaJ heat shock protein family (Hsp40) member C27)
- DPP7 (dipeptidyl peptidase 7)
- DUSP16 (dual specificity phosphatase 16)
- EEA1 (early endosome antigen 1)
- ERBB2 (erb-b2 receptor tyrosine kinase 2)
- ESD (esterase D)
- FAM3C (FAM3 metabolism regulating signaling molecule C)
- FGFR1 (fibroblast growth factor receptor 1)
- FGFR2 (fibroblast growth factor receptor 2)
- FGFR3 (fibroblast growth factor receptor 3)
- FNBP1 (formin binding protein 1)
- FNDC3A (fibronectin type III domain containing 3A)
- GAD2 (glutamate decarboxylase 2)
- GGNBP2 (gametogenetin binding protein 2)
- GPNMB (glycoprotein nmb)
- GRP (gastrin releasing peptide)
- HCK (HCK proto-oncogene, Src family tyrosine kinase)
- HERC3 (HECT and RLD domain containing E3 ubiquitin protein ligase 3)
- IFT20 (intraflagellar transport 20)
- IL15RA (interleukin 15 receptor subunit alpha)
- ITGA5 (integrin subunit alpha 5)
- KCNQ1 (potassium voltage-gated channel subfamily Q member 1)
- KDR (kinase insert domain receptor)
- KIF16B (kinesin family member 16B)
- KIF21B (kinesin family member 21B)
- LNPEP (leucyl and cystinyl aminopeptidase)
- MIB1 (MIB E3 ubiquitin protein ligase 1)
- MPDZ (multiple PDZ domain crumbs cell polarity complex component)
- NAPA (NSF attachment protein alpha)
- NOTCH1 (notch receptor 1)
- NRSN2 (neurensin 2)
- OPRL1 (opioid related nociceptin receptor 1)
- OPTN (optineurin)
- PDGFRB (platelet derived growth factor receptor beta)
- PDPK1 (3-phosphoinositide dependent protein kinase 1)
- PIGT (phosphatidylinositol glycan anchor biosynthesis class T)
- PIKFYVE (phosphoinositide kinase, FYVE-type zinc finger containing)
- PKN1 (protein kinase N1)
- PRF1 (perforin 1)
- PRSS12 (serine protease 12)
- PRSS16 (serine protease 16)
- PSEN1 (presenilin 1)
- PTPN23 (protein tyrosine phosphatase non-receptor type 23)
- RAB17 (RAB17, member RAS oncogene family)
- RAB23 (RAB23, member RAS oncogene family)
- RAB8A (RAB8A, member RAS oncogene family)
- RABEP1 (rabaptin, RAB GTPase binding effector protein 1)
- RFFL (ring finger and FYVE like domain containing E3 ubiquitin protein ligase)
- RGL4 (ral guanine nucleotide dissociation stimulator like 4)
- RHOD (ras homolog family member D)
- RHOF (ras homolog family member F, filopodia associated)
- RINL (Ras and Rab interactor like)
- SERHL2 (serine hydrolase like 2)
- SERPINI1 (serpin family I member 1)
- SGK3 (serum/glucocorticoid regulated kinase family member 3)
- SGSM1 (small G protein signaling modulator 1)
- SGSM2 (small G protein signaling modulator 2)
- SH3TC2 (SH3 domain and tetratricopeptide repeats 2)
- SLA2 (Src like adaptor 2)
- SLC17A5 (solute carrier family 17 member 5)
- SLC30A1 (solute carrier family 30 member 1)
- SLC30A10 (solute carrier family 30 member 10)
- SLC30A2 (solute carrier family 30 member 2)
- SLC30A3 (solute carrier family 30 member 3)
- SLC30A4 (solute carrier family 30 member 4)
- SNAP23 (synaptosome associated protein 23)
- SNAPIN (SNAP associated protein)
- SNX30 (sorting nexin family member 30)
- SNX7 (sorting nexin 7)
- SNX8 (sorting nexin 8)
- SOCS1 (suppressor of cytokine signaling 1)
- SPRED2 (sprouty related EVH1 domain containing 2)
- STX11 (syntaxin 11)
- STX12 (syntaxin 12)
- SUV39H1 (SUV39H1 histone lysine methyltransferase)
- SYBU (syntabulin)
- SYTL2 (synaptotagmin like 2)
- TBC1D2B (TBC1 domain family member 2B)
- UQCC1 (ubiquinol-cytochrome c reductase complex assembly factor 1)
- UVRAG (UV radiation resistance associated)
- VAMP7 (vesicle associated membrane protein 7)
- VIPAS39 (VPS33B interacting protein, apical-basolateral polarity regulator, spe-39 homolog)
- VMA22 (vacuolar ATPase assembly factor VMA22)
- VPS11 (VPS11 core subunit of CORVET and HOPS complexes)
- VPS45 (vacuolar protein sorting 45 homolog)
- VTI1A (vesicle transport through interaction with t-SNAREs 1A)
- WDR72 (WD repeat domain 72)
- WIPF1 (WAS/WASL interacting protein family member 1)
- ZFYVE21 (zinc finger FYVE-type containing 21)

Genes annotated directly: located in, ISS (8):
- ABCA2 (ATP binding cassette subfamily A member 2)
- ADGRL4 (adhesion G protein-coupled receptor L4)
- ATP8A1 (ATPase phospholipid transporting 8A1)
- CLTA (clathrin light chain A)
- FLACC1 (flagellum associated containing coiled-coil domains 1)
- RHCG (Rh family C glycoprotein)
- VAMP2 (vesicle associated membrane protein 2)
- WASL (WASP like actin nucleation promoting factor)

Genes annotated directly: is active in, IBA | located in, IEA (10):
- AMOTL2 (angiomotin like 2)
- AMOTL1 (angiomotin like 1)
- NUMB (NUMB endocytic adaptor protein)
- AMOT (angiomotin)
- HAP1 (huntingtin associated protein 1)
- N4BP3 (NEDD4 binding protein 3)
- RAC1 (Rac family small GTPase 1)
- HPS4 (HPS4 biogenesis of lysosomal organelles complex 3 subunit 2)
- HTT (huntingtin)
- GBP5 (guanylate binding protein 5)
